Cancer-associated fibroblast, Uterus
Homo sapiens, CellMarker 2.0

Papers: Biological heterogeneity and versatility of cancer-associated fibroblasts in the tumor microenvironment. Oncogene 2019 (PMID 30816343)
Tissue: Uterus
Condition: normal

Marker genes (1):
- HBEGF (heparin binding EGF like growth factor): review (PMID 30816343)
